Organism: Xenopus tropicalis
Source: Gene Ontology annotations
Aspect: molecular function
Evidence codes: IBA biological aspect of ancestor; IEA electronic annotation

Genes annotated directly (1):
- psph: enables, IEA; IBA

GO term: L-phosphoserine phosphatase activity
Catalysis of the reaction: O-phospho-L-serine + H2O = L-serine + phosphate, on a free amino acid.
Identifier: GO:0036424
Parent terms: is a phosphatase activity
